Organism: Homo sapiens
Source: Gene Ontology annotations
Aspect: biological process
Evidence codes: IDA direct assay; IEA electronic annotation; IMP mutant phenotype; NAS non-traceable author statement; TAS traceable author statement

Genes annotated directly (4):
- WNT11 (Wnt family member 11): involved in, NAS PMID:24431302
- FZD4 (frizzled class receptor 4): involved in, IDA PMID:12172548
- WNT5A (Wnt family member 5A): involved in, IMP PMID:17986384; NAS PMID:24431302; IEA
- NLK (nemo like kinase): involved in, TAS

GO term: Wnt signaling pathway, calcium modulating pathway
A type of non-canonical Wnt signaling in which Wnt binding to its receptor on the surface of a target cell leads to an increase in intracellular calcium and activation of protein kinase C (PKC).
Identifier: GO:0007223
Synonyms: Wnt receptor signaling pathway, calcium modulating pathway; Wnt-activated signaling pathway, calcium modulating pathway
Parent terms: is a non-canonical Wnt signaling pathway
